Organism: Canis lupus familiaris
Source: Gene Ontology annotations
Aspect: biological process
Evidence codes: IBA biological aspect of ancestor; IEA electronic annotation

Genes annotated directly (3):
- EBNA1BP2 (EBNA1 binding protein 2): involved in, IEA; IBA
- SDAD1 (SDA1 domain containing 1): involved in, IEA; IBA
- WDR74 (WD repeat domain 74): involved in, IEA; IBA

Genes annotated directly: involved in, IBA; IEA (13):
A0A8I3NQX9, A0A8I3PA33, A0A8I3PMH9, A0A8I3Q0X3, GTPBP4, LOC100683946, MRTO4, NOC2L, NOP16, RPL14, RRS1, SURF6, ZNF622

Genes annotated directly: involved in, IBA (4):
LOC100685290 A0A8I3MK34 A0A8I3MQA9 NIP7

Genes annotated directly: involved in, IEA (18):
WDR12, NPM1, PES1, A0A8I3MWH0, RPF2, AIRIM, BOP1, NVL, HEATR3, AFG2B, NOP2, EIF6, GTF3A, TMA16, A0A8I3PQH9, RSL24D1, CINP, MALSU1

Further genes annotated to more specific terms (55):
- A0A8I3MH57
- A0A8I3MS79
- A0A8I3N3Q2
- A0A8I3N7K4
- A0A8I3NKT5
- A0A8I3NR01
- A0A8I3NSI9
- A0A8I3NXS2
- A0A8I3P7N2
- A0A8I3P934
- A0A8I3PHX4
- A0A8I3PIG4
- A0A8I3PLT9
- A0A8I3PX95
- A0A8I3Q8U4
- A0A8I3QM43
- A0A8I3QX28
- A0A8I3S3E7
- BRIX1 (biogenesis of ribosomes BRX1)
- DDX18 (DEAD-box helicase 18)
- DDX28 (DEAD-box helicase 28)
- DDX55 (DEAD-box helicase 55)
- DHX30 (DExH-box helicase 30)
- FASTKD2 (FAST kinase domains 2)
- FTSJ3 (FtsJ RNA 2'-O-methyltransferase 3)
- GTPBP10 (GTP binding protein 10)
- GTPBP6 (GTP binding protein 6)
- LAS1L (LAS1 like ribosome biogenesis factor)
- LOC100856299 (60S ribosomal protein L6-like)
- LOC102151399 (ribosome biogenesis protein NSA2 homolog)
- LOC119876347 (60S ribosomal protein L37)
- LOC608750 (60S ribosomal protein L5-like)
- MAK16 (MAK16 homolog)
- MDN1 (midasin AAA ATPase 1)
- MRM2 (mitochondrial rRNA methyltransferase 2)
- MRM3 (mitochondrial rRNA methyltransferase 3)
- MTG1 (mitochondrial ribosome associated GTPase 1)
- MTG2 (mitochondrial ribosome associated GTPase 2)
- NLE1 (notchless homolog 1)
- NOL9 (nucleolar protein 9)
- NOP53 (NOP53 ribosome biogenesis factor)
- NSUN2 (NOP2/Sun RNA methyltransferase 2)
- PPAN (peter pan homolog)
- RBM34 (RNA binding motif protein 34)
- RPF1 (ribosome production factor 1 homolog)
- RPL35 (ribosomal protein L35)
- RPL7 (ribosomal protein L7)
- RPL7A (ribosomal protein L7a)
- RPL7L1 (ribosomal protein L7 like 1)
- RPLP0
- RRP15 (ribosomal RNA processing 15 homolog)
- TRAF7 (TNF receptor associated factor 7)
- TRMT112 (tRNA methyltransferase activator subunit 11-2)
- URB1 (URB1 ribosome biogenesis homolog)
- ZNHIT6 (zinc finger HIT-type containing 6)

GO term: ribosomal large subunit biogenesis
A cellular process that results in the biosynthesis of constituent macromolecules, assembly, and arrangement of constituent parts of a large ribosomal subunit; includes transport to the sites of protein synthesis.
Identifier: GO:0042273
Synonyms: ribosomal large subunit biogenesis and assembly
Parent terms: is a ribonucleoprotein complex biogenesis; part of ribosome biogenesis
Child terms with annotated genes: ribosomal large subunit assembly (30); maturation of LSU-rRNA (36)
